Relations of Homo sapiens BRSK1 in curated interaction databases, through Pathway Commons

BRSK1 interacts with ACO1 (IntAct/BioGRID) [PMID 32707033]; AGR2 (BioGRID) [PMID 30575818]; ANKRD28 (IntAct/BioGRID) [PMID 32707033]; ANKRD52 (IntAct/BioGRID) [PMID 32707033]; BRCA1 (BioGRID) [PMID 25184681]; BRSK2 (IntAct/BioGRID) [PMID 32707033]; CDC25B (HPRD) [PMID 15150265]; CDC25C (HPRD) [PMID 15150265]; CPVL (IntAct/BioGRID) [PMID 32707033]; EXOSC8 (IntAct/BioGRID) [PMID 32707033]; FBXW7 (IntAct/BioGRID) [PMID 32707033]; GSK3A (IntAct/BioGRID) [PMID 32707033]; GSK3B (IntAct/BioGRID) [PMID 32707033]; H2BC20P (IntAct/BioGRID) [PMID 30021884]; HADHA (IntAct/BioGRID) [PMID 32707033]; HADHB (IntAct/BioGRID) [PMID 32707033]; HSD17B7 (IntAct/BioGRID) [PMID 21988832]; HSF1 (BioGRID) [PMID 36339263]; HSPA1A (HPRD) [PMID 16306228]; HSPA1B (HPRD) [PMID 16306228]; HSPH1 (BioGRID) [PMID 36736316]; IDE (IntAct/BioGRID) [PMID 32707033]; IMPDH2 (IntAct/BioGRID) [PMID 32707033]; MAPT (IntAct/BioGRID) [PMID 21985311, 35063084]; NINL (IntAct/BioGRID) [PMID 32707033].
BRSK1 interacts with NT5DC2 (IntAct/BioGRID) [PMID 32707033]; OBSCN (IntAct/BioGRID) [PMID 32707033]; PAK1 (BioGRID) [PMID 22669945]; PKM (IntAct) [PMID 24606918]; PNMA2 (IntAct/BioGRID) [PMID 32707033]; PPP6R1 (IntAct/BioGRID) [PMID 32707033]; PPP6R3 (BioGRID) [PMID 36736316]; PRKAA1 (BioGRID) [PMID 16306228]; PRKCZ (IntAct/BioGRID) [PMID 32707033]; S100A2 (BioGRID) [PMID 33961781]; SOX2 (BioGRID) [PMID 34732716]; USP9X (IntAct/BioGRID) [PMID 32707033]; WEE1 (HPRD) [PMID 15150265]; ZFP36L2 (BioGRID) [PMID 29449217].